Organism: Homo sapiens
Source: Harmonizome dataset HMDB Metabolites of Enzymes
Set type: metabolite
Association: protein-metabolite associations by manual literature curation
Measurement: association by literature curation

Genes (12):
SLC6A4, CYP3A5, HTR2A, ABCB1, HRH1, HTR1A, ADRA1A, ADRA2A, CYP3A7, HTR2C, CYP3A4, CYP2D6

Gene set: Trazodone
An N-arylpiperazine in which one nitrogen is substituted by a 3-chlorophenyl group, while the other is substituted by a 3-(3-oxo[1,2,4]triazolo[4,3-a]pyridin-2(3H)-yl)propyl group. (Chemical Entities of Biological Interest Ontology, CHEBI_9654)
Link: http://www.hmdb.ca/metabolites/HMDB14794
